microRNA set: GO0005911 cell cell junction
Species: Homo sapiens
Database: miEAA, miRWalk GO mature

microRNAs (115):
- hsa-let-7a-5p
- hsa-let-7b-5p
- hsa-let-7c-5p
- hsa-let-7d-5p
- hsa-let-7e-5p
- hsa-miR-1-3p
- hsa-miR-101-3p
- hsa-miR-106b-5p
- hsa-miR-10a-3p
- hsa-miR-10a-5p
- hsa-miR-1180-3p
- hsa-miR-122-5p
- hsa-miR-1226-3p
- hsa-miR-1229-3p
- hsa-miR-124-3p
- hsa-miR-125b-5p
- hsa-miR-126-3p
- hsa-miR-1262
- hsa-miR-128-3p
- hsa-miR-130b-3p
- hsa-miR-130b-5p
- hsa-miR-132-3p
- hsa-miR-133a-3p
- hsa-miR-133b
- hsa-miR-138-5p
- hsa-miR-140-5p
- hsa-miR-142-3p
- hsa-miR-145-5p
- hsa-miR-146a-5p
- hsa-miR-148b-3p
- hsa-miR-149-5p
- hsa-miR-150-5p
- hsa-miR-155-5p
- hsa-miR-15a-5p
- hsa-miR-15b-5p
- hsa-miR-16-5p
- hsa-miR-17-5p
- hsa-miR-181a-5p
- hsa-miR-183-5p
- hsa-mir-186
- hsa-miR-186-5p
- hsa-miR-192-5p
- hsa-miR-193b-3p
- hsa-miR-194-5p
- hsa-miR-196a-5p
- hsa-miR-196b-5p
- hsa-miR-197-3p
- hsa-miR-19b-3p
- hsa-miR-200a-3p
- hsa-miR-204-5p
- hsa-miR-21-5p
- hsa-miR-211-5p
- hsa-miR-214-3p
- hsa-miR-215-5p
- hsa-miR-218-5p
- hsa-miR-221-3p
- hsa-miR-222-3p
- hsa-miR-223-3p
- hsa-miR-23b-3p
- hsa-miR-24-3p
- hsa-miR-25-3p
- hsa-miR-26a-5p
- hsa-miR-26b-5p
- hsa-miR-27a-3p
- hsa-miR-27b-5p
- hsa-miR-296-3p
- hsa-miR-296-5p
- hsa-miR-30a-5p
- hsa-miR-30b-5p
- hsa-miR-30c-5p
- hsa-mir-31
- hsa-miR-31-5p
- hsa-miR-32-5p
- hsa-miR-3200-3p
- hsa-miR-320a-3p
- hsa-miR-320b
- hsa-miR-324-3p
- hsa-miR-324-5p
- hsa-miR-328-3p
- hsa-miR-331-3p
- hsa-miR-335-5p
- hsa-miR-33a-5p
- hsa-miR-342-3p
- hsa-miR-346
- hsa-miR-34a-5p
- hsa-miR-374b-5p
- hsa-miR-375-3p
- hsa-miR-377-3p
- hsa-miR-423-3p
- hsa-miR-423-5p
- hsa-miR-483-3p
- hsa-miR-484
- hsa-miR-518b
- hsa-miR-532-3p
- hsa-miR-542-3p
- hsa-miR-559
- hsa-miR-590-3p
- hsa-miR-615-3p
- hsa-miR-625-5p
- hsa-miR-661
- hsa-miR-7-5p
- hsa-miR-744-5p
- hsa-miR-760
- hsa-miR-766-3p
- hsa-miR-769-3p
- hsa-miR-877-3p
- hsa-miR-9-5p
- hsa-miR-92a-3p
- hsa-miR-92b-3p
- hsa-miR-93-3p
- hsa-miR-93-5p
- hsa-miR-935
- hsa-miR-96-5p
- hsa-miR-98-5p
- hsa-miR-99b-3p
